Podxl
Mus musculus, miEAA, miRTarBase mature

microRNAs (2):
- mmu-miR-329-3p
- mmu-miR-362-3p
